double-strand break repair via single-strand annealing
Dictyostelium discoideum, Gene Ontology annotations

Repair of a DSB made between two repeated sequences oriented in the same direction occurs primarily by the single strand annealing pathway. The ends of the break are processed by a 5' to 3' exonuclease, exposing complementary single-strand regions of the direct repeats that can anneal, resulting in a deletion of the unique DNA between the direct repeats.

Identifier: GO:0045002
Parent terms: is a double-strand break repair
Child terms with annotated genes: DNA double-strand break processing involved in repair via single-strand annealing (2)
Aspect: biological process
Evidence codes: IBA biological aspect of ancestor

Genes annotated directly (2):
- DDB_G0269406 (hypothetical protein): involved in, IBA
- DDB_G0287069 (hypothetical protein): involved in, IBA

Further genes annotated to more specific terms (2):
- DDB_G0291466 (hypothetical protein)
- DDB_G0279107 (hypothetical protein)
